Organism: Homo sapiens
Source: Harmonizome dataset LOCATE Curated Protein Localization Annotations
Set type: cellular component
Association: protein-cellular component associations from low-throughput or high-throughput protein localization assays
Measurement: association by data aggregation

Genes (24):
- ABCB6 (ATP binding cassette subfamily B member 6 (LAN blood group))
- ACSL1 (acyl-CoA synthetase long chain family member 1)
- ACSL3 (acyl-CoA synthetase long chain family member 3)
- ACSL4 (acyl-CoA synthetase long chain family member 4)
- ACSL5 (acyl-CoA synthetase long chain family member 5)
- ACSL6 (acyl-CoA synthetase long chain family member 6)
- AKAP1 (A-kinase anchoring protein 1)
- ATP1A1 (ATPase Na+/K+ transporting subunit alpha 1)
- BAD (BCL2 associated agonist of cell death)
- BCL2 (BCL2 apoptosis regulator)
- BCL2L1 (BCL2 like 1)
- CPT1B (carnitine palmitoyltransferase 1B)
- CPT1C (carnitine palmitoyltransferase 1C)
- CYB5R3 (cytochrome b5 reductase 3)
- HK2 (hexokinase 2)
- MAOB (monoamine oxidase B)
- MFN1 (mitofusin 1)
- MGST1 (microsomal glutathione S-transferase 1)
- MTX1 (metaxin 1)
- MTX2 (metaxin 2)
- TOMM22 (translocase of outer mitochondrial membrane 22)
- TOMM34 (translocase of outer mitochondrial membrane 34)
- TOMM70 (translocase of outer mitochondrial membrane 70)
- TSPO (translocator protein)

Gene set: outer membrane
The external membrane of Gram-negative bacteria or certain organelles such as mitochondria and chloroplasts; freely permeable to most ions and metabolites. (Gene Ontology, GO_0019867)
Link: http://locate.imb.uq.edu.au/searchpages/HumanGO:0019867.shtml
